Gene set: Abnormal Neutrophil Differentiation MP:0002415
Species: Mus musculus
Database: Enrichr library MGI Mammalian Phenotype Level 4 2024
Set type: genes associated with a phenotype
Resource: http://www.informatics.jax.org/

Genes (9):
- Mir223 (microRNA 223)
- Cebpe (CCAAT/enhancer binding protein epsilon)
- Kmt2e (lysine (K)-specific methyltransferase 2E)
- Mecom (MDS1 and EVI1 complex locus)
- Plscr1 (phospholipid scramblase 1)
- Csf3r (colony stimulating factor 3 receptor)
- Lbr (lamin B receptor)
- Spi1 (Spi-1 proto-oncogene)
- Git2 (GIT ArfGAP 2)
